Organism: Homo sapiens
Source: miEAA, GO Annotations indirect mature

microRNAs (159):
hsa-miR-3667-3p, hsa-miR-5088-3p, hsa-miR-3163, hsa-miR-4757-5p, hsa-miR-6740-3p, hsa-miR-6744-3p, hsa-miR-21-5p, hsa-miR-20b-5p, hsa-miR-4441, hsa-miR-1-3p, hsa-miR-5580-3p, hsa-miR-765, hsa-miR-92b-3p, hsa-miR-3201, hsa-miR-4500, hsa-miR-597-3p, hsa-miR-211-5p, hsa-miR-384, hsa-miR-6883-3p, hsa-miR-940, hsa-miR-1321, hsa-miR-6845-3p, hsa-miR-7975, hsa-miR-204-5p, hsa-miR-222-3p,
hsa-miR-4659b-3p, hsa-let-7a-5p, hsa-miR-149-5p, hsa-miR-3156-3p, hsa-miR-93-5p, hsa-miR-4528, hsa-miR-92a-3p, hsa-miR-16-5p, hsa-miR-362-3p, hsa-let-7e-5p, hsa-miR-3660, hsa-miR-4294, hsa-miR-129-5p, hsa-miR-6891-3p, hsa-miR-4766-5p, hsa-miR-197-3p, hsa-miR-4791, hsa-let-7d-5p, hsa-let-7f-5p, hsa-miR-605-5p, hsa-miR-190b-5p, hsa-miR-6833-3p, hsa-miR-5571-3p, hsa-miR-603, hsa-miR-4755-5p,
hsa-miR-6818-5p, hsa-miR-20a-5p, hsa-miR-4301, hsa-miR-186-5p, hsa-miR-3941, hsa-miR-6817-3p, hsa-miR-3677-5p, hsa-miR-6072, hsa-miR-6730-3p, hsa-miR-17-5p, hsa-miR-4526, hsa-miR-6754-5p, hsa-miR-192-3p, hsa-miR-4756-5p, hsa-miR-660-3p, hsa-miR-32-5p, hsa-miR-5196-3p, hsa-miR-4753-3p, hsa-miR-126-5p, hsa-miR-183-5p, hsa-miR-195-5p, hsa-miR-2682-3p, hsa-miR-659-3p, hsa-miR-9-3p, hsa-miR-25-3p,
hsa-miR-615-3p, hsa-miR-454-5p, hsa-miR-130b-3p, hsa-miR-4678, hsa-miR-942-5p, hsa-miR-3124-3p, hsa-miR-6818-3p, hsa-miR-1200, hsa-miR-335-3p, hsa-miR-98-5p, hsa-miR-642b-5p, hsa-miR-5193, hsa-miR-188-3p, hsa-miR-181b-5p, hsa-miR-4768-5p, hsa-miR-659-5p, hsa-miR-4659a-3p, hsa-miR-22-5p, hsa-miR-15b-5p, hsa-miR-4739, hsa-miR-329-3p, hsa-miR-4446-5p, hsa-miR-3140-5p, hsa-miR-200c-3p, hsa-miR-101-3p,
hsa-miR-450a-5p, hsa-miR-519d-3p, hsa-miR-328-3p, hsa-miR-362-5p, hsa-miR-3685, hsa-miR-7106-5p, hsa-miR-218-5p, hsa-miR-670-3p, hsa-miR-1245b-5p, hsa-let-7b-5p, hsa-miR-6873-3p, hsa-miR-623, hsa-miR-410-3p, hsa-miR-1180-3p, hsa-miR-320a-3p, hsa-miR-6781-3p, hsa-miR-7110-3p, hsa-let-7i-5p, hsa-miR-877-3p, hsa-miR-182-5p, hsa-miR-130b-5p, hsa-miR-190a-5p, hsa-miR-4289, hsa-miR-15a-5p, hsa-miR-8485,
hsa-miR-3142, hsa-miR-26b-5p, hsa-miR-3622b-5p, hsa-miR-4776-3p, hsa-miR-500a-5p, hsa-let-7g-5p, hsa-let-7c-5p, hsa-miR-4789-5p, hsa-miR-34a-5p, hsa-miR-1257, hsa-miR-4751, hsa-miR-184, hsa-miR-6719-3p, hsa-miR-18a-5p, hsa-miR-378a-5p, hsa-miR-6734-3p, hsa-miR-202-3p, hsa-miR-5002-5p, hsa-miR-5011-5p, hsa-miR-146a-5p, hsa-miR-4270, hsa-miR-922, hsa-miR-106b-5p, hsa-miR-4458, hsa-miR-181a-5p,
hsa-miR-7151-5p, hsa-miR-182-3p, hsa-miR-205-5p, hsa-miR-218-1-3p, hsa-miR-211-3p, hsa-miR-152-5p, hsa-miR-7154-3p, hsa-miR-624-3p, hsa-miR-1236-3p

microRNA set: negative regulation of p38MAPK cascade (GO:1903753)
